Organism: Homo sapiens
Source: Harmonizome dataset GO Biological Process Annotations 2025
Set type: biological process
Association: gene-biological process associations from curated gene annotations
Measurement: association by literature curation

Genes (41):
BCL2L10 BMP15 C14orf39 CGB3 CGB7 DIAPH2 EREG FMN2 FSHB FSHR GDF9 HID1 HORMAD1 HROB IHO1 KAT8 KMT2D LSM14B M1AP MARF1 MCM8 MCM9 MDK MEI4 MEIOSIN
METTL3 NANOS1 NANOS2 NANOS3 PARN PIWIL2 PRDM9 PTN RBM46 REC114 SPO11 STRA8 TOB2 TRIP13 USP9X WEE2

Gene set: female gamete generation
Generation of the female gamete; specialised haploid cells produced by meiosis and along with a male gamete takes part in sexual reproduction. (Gene Ontology, GO_0007292)
Link: http://amigo.geneontology.org/amigo/term/GO:0007292
